supramolecular fiber
Bos taurus, Gene Ontology annotations

A polymer consisting of an indefinite number of protein or protein complex subunits that have polymerised to form a fiber-shaped structure.

Identifier: GO:0099512
Parent terms: is a supramolecular polymer
Child terms with annotated genes: microfibril (18); myosin filament (12); contractile muscle fiber (160); elastic fiber (24); cytoophidium (2); collagen beaded filament (6); polymeric cytoskeletal fiber (439)
Aspect: cellular component
Further genes annotated only to more specific terms: 611
Evidence codes: IEA electronic annotation; ISS sequence or structural similarity

Genes annotated directly (1):
- SSNA1 (SS nuclear autoantigen 1): located in, ISS; IEA

Genes annotated directly: located in, IEA (4):
DES, ODAM, SNCA, SVIL
